# primary sclerosing cholangitis

Organism: Rattus norvegicus
Source: Alliance of Genome Resources disease annotations
Evidence codes: IEA electronic annotation

A sclerosing cholangitis characterized by fibroobliterative inflammation of the biliary tract, leading to cirrhosis and portal hypertension.

Associated genes (12):
- RT1-Bb (RT1 class II, locus Bb): implicated via orthology, IEA based on HLA-DQB1 (Hsa)
- Vegfa (vascular endothelial growth factor A): marker via orthology, IEA based on VEGFA (Hsa)
- Cftr (CF transmembrane conductance regulator): implicated via orthology, IEA based on CFTR (Hsa)
- Krt18 (keratin 18): marker via orthology, IEA based on KRT18 (Hsa)
- Tnf (tumor necrosis factor): marker via orthology, IEA based on TNF (Hsa)
- Mir200b (microRNA 200b): marker via orthology, IEA based on MIR200B (Hsa)
- Mir155 (microRNA 155): marker via orthology, IEA based on MIR155 (Hsa)
- RT1-B (RT1 class II, locus B): implicated via orthology, IEA based on HLA-DQB1 (Hsa)
- Vdr (vitamin D receptor): marker via orthology, IEA based on VDR (Hsa)
- Abcb4 (ATP binding cassette subfamily B member 4): implicated via orthology, IEA based on Abcb4 (Mmu)
- Gnrhr (gonadotropin releasing hormone receptor): marker via orthology, IEA based on GNRHR (Hsa)
- Dnase1 (deoxyribonuclease 1): marker via orthology, IEA based on DNASE1 (Hsa)

Identifier: DOID:0060643
Synonyms: primary sclerosing cholangitides; PSC
Parent terms: is a sclerosing cholangitis
